# oocyte animal/vegetal axis specification

Organism: Danio rerio
Source: ZFIN single-gene phenotypes, by affected structure or process
Aspect: biological process

The establishment, maintenance and elaboration of the animal/vegetal axis in the oocyte. The animal/vegetal axis of an oocyte is defined by the placement of the nucleus in the oocyte and can sometimes be identified by the asymmetric placement of other substances such as yolk in the oocyte. The pole of the egg that is closest to the nucleus defines the animal end, with the axis passing through the nucleus.

Genes whose perturbation gives this phenotype (2):
- buc (bucky ball): (process quality) buc<p106re> ZDB-PUB-140410-22
- macf1a (microtubule actin crosslinking factor 1a): (process quality) macf1a<p6cv/p6cv> ZDB-PUB-100910-17

Identifier: GO:0060832
Parent terms: is a oocyte axis specification
